LUPUS NEPHRITIS IN SYSTEMIC LUPUS ERYTHEMATOSUS
Homo sapiens, Enrichr library GWAS Catalog 2025

Set type: genes mapped to variants associated with a trait
Resource: https://www.ebi.ac.uk/gwas

Genes (22):
HIVEP3, ATL1, PRPF18, SLC5A11, PDGFRA, XRN2, MAP4K5, TSBP1, NKX2-2, CFHR5, CRB1, ARMH4, NKX2-4, BANK1, KIZ, ASPM, ZBTB41, GSX2, F13B, SAV1, NIN, CCDC38
